Organism: Homo sapiens
Source: DGIdb

Targets (22):
- MPHOSPH8 (M-phase phosphoprotein 8): DTC
- HSD17B10 (hydroxysteroid 17-beta dehydrogenase 10): DTC
- MAPT (microtubule associated protein tau): DTC
- CYP1A2 (cytochrome P450 family 1 subfamily A member 2): DTC
- NFKB1 (nuclear factor kappa B subunit 1): DTC
- BLM (BLM RecQ like helicase): DTC
- SIRT2 (sirtuin 2): DTC
- VDR (vitamin D receptor): DTC
- CYP3A4 (cytochrome P450 family 3 subfamily A member 4): DTC
- ALOX15 (arachidonate 15-lipoxygenase): DTC
- APOBEC3G (apolipoprotein B mRNA editing enzyme catalytic subunit 3G): DTC
- RECQL (RecQ like helicase): DTC
- USP1 (ubiquitin specific peptidase 1): DTC
- EHMT2 (euchromatic histone lysine methyltransferase 2): DTC
- CYP2C9 (cytochrome P450 family 2 subfamily C member 9): DTC
- KCNH2 (potassium voltage-gated channel subfamily H member 2): DTC
- RGS4 (regulator of G protein signaling 4): DTC
- KAT2A (lysine acetyltransferase 2A): DTC
- STAT6 (signal transducer and activator of transcription 6): DTC
- RAF1 (Raf-1 proto-oncogene, serine/threonine kinase): inhibitor; GuideToPharmacology
- CBX1 (chromobox 1): DTC
- HPGD (15-hydroxyprostaglandin dehydrogenase): DTC

Compound: GW5074
